Organism: Danio rerio
Source: Alliance of Genome Resources disease annotations
Evidence codes: IEA electronic annotation; TAS traceable author statement

Associated genes (3):
- ifng1r (interferon gamma related): implicated via orthology, IEA based on IFNG (Hsa)
- tsc2 (TSC complex subunit 2): implicated, TAS (vu242) PMID:28888969 | implicated via orthology, IEA based on TSC2 (Hsa), gig (Dme)
- ifng1 (interferon gamma 1): implicated via orthology, IEA based on IFNG (Hsa)

Disease: tuberous sclerosis 2
A tuberous sclerosis that is characterized by hamartomas in multiple organ systems and has material basis in autosomal dominant inheritance of heterozygous mutation in the TSC2 gene, which encodes tuberin, on chromosome 16p13.
Identifier: DOID:0080325
Synonyms: TSC2
Parent terms: is a tuberous sclerosis
